Organism: Homo sapiens
Source: Enrichr library PheWeb 2019
Set type: genes mapped to variants associated with a trait
Resource: http://pheweb.sph.umich.edu/

Genes (25):
AC018816.3 ACO1 ARHGAP18 ATP8A2 CCDC40 CCDC9B CITED2 DGKH EIF3A FCRL5 GALR1 GAS7 GORAB INPP4A ITPR1 RP11-321F6.1 SLC7A11 SP140 TMSB15B TTLL8 UMAD1 UQCRFS1 WWOX ZBTB20 ZFHX3

Set: Osteoporosis NOS
